GO term: rough endoplasmic reticulum
Species: Xenopus tropicalis
Database: Gene Ontology annotations
Description: The rough (or granular) endoplasmic reticulum (ER) has ribosomes adhering to the outer surface; the ribosomes are the site of translation of the mRNA for those proteins which are either to be retained within the cisternae (ER-resident proteins), the proteins of the lysosomes, or the proteins destined for export from the cell. Glycoproteins undergo their initial glycosylation within the cisternae.
Identifier: GO:0005791
Synonyms: RER; rough ER
Parent terms: is a endoplasmic reticulum
Child terms with annotated genes: rough endoplasmic reticulum membrane (11); rough endoplasmic reticulum lumen (1)
Aspect: cellular component
Evidence codes: IBA biological aspect of ancestor; IEA electronic annotation; ISS sequence or structural similarity

Genes annotated directly (1):
- tmem97 (transmembrane protein 97): located in, ISS

Genes annotated directly: located in, IEA (11):
hcrt, lin28a, myoc, plod2, plod3, rpl27, rps21, rps23, rps29, stau1, syne3

Genes annotated directly: is active in, IBA (4):
f12, hgfac, LOC116408674, lrat

Further genes annotated to more specific terms (11):
- arl6ip1 (ARL6 interacting reticulophagy regulator 1)
- ccdc47 (coiled-coil domain containing 47)
- lrpap1 (LDL receptor related protein associated protein 1)
- maco1 (macoilin 1)
- pi4kb (phosphatidylinositol 4-kinase, catalytic, beta)
- plod1 (procollagen-lysine, 2-oxoglutarate 5-dioxygenase 1)
- sec61a1 (Sec61 translocon alpha 1 subunit)
- sec61b (SEC61 translocon beta subunit)
- sec63 (SEC63 homolog, protein translocation regulator)
- srpra (SRP receptor subunit alpha)
- suco (SUN domain containing ossification factor)
